Organism: Rattus norvegicus
Source: Gene Ontology annotations
Aspect: biological process
Evidence codes: IEA electronic annotation; ISO sequence orthology

Genes annotated directly (2):
- Cylc2 (cylicin 2): involved in, ISO
- Rsph6a (radial spoke head 6 homolog A): involved in, IEA; ISO

GO term: manchette disassembly
The disaggregation of a manchette into its constituent components.
Identifier: GO:1905199
Parent terms: is a cellular component disassembly; part of spermatid development
